Disease: Pilomyxoid astrocytoma
Species: Homo sapiens
Database: DisGeNET, all sources
UMLS: C1519086
Class: Neoplastic Process

Score 0.3 or more (7):
BRAF, KIAA1549, FGFR1, KRAS, NTRK2, RAF1, SRGAP3

Score below 0.1, mostly text-mined (8):
- IGF2BP3 (insulin like growth factor 2 mRNA binding protein 3)
- ATRX (ATRX chromatin remodeler)
- BCR (BCR activator of RhoGEF and GTPase)
- COL1A1 (collagen type I alpha 1 chain)
- COL2A1 (collagen type II alpha 1 chain)
- PTPN11 (protein tyrosine phosphatase non-receptor type 11)
- TP53 (tumor protein p53)
- DACT2 (dishevelled binding antagonist of beta catenin 2)
